Organism: Mus musculus
Source: MSigDB 2026.2.Mm, GO molecular function

Members (265):
Col5a3, Fgfr4, Dbi, Mettl17, Nme1, Tmem184a, Ryr2, Slc6a6, Ust, Pcolce, Rpl29, Rcc1, Ang, Hlcs, Cma2, Tktl2, Gsta2, Gsta5, Tnxb, Serpinc1, Pla2g5, Col25a1, Fgf10, Rpl22, Ptch1,
Prss57, Lgr4, Hadha, Ppia, Dpysl3, Serpine2, Kmt5b, Nme2, Prmt8, Soat2, Pcif1, Tgfbr3, Thbs1, Mdk, Glycam1, Alas2, Vegfa, Cbs, Rtn4rl1, Gnmt, Eci2, Gstm3, Gfra2, Adamts5, Tkt,
Samtor, Defb34, Clec3b, Gns, Acbd7, Prelp, Insr, Smad4, Sfrp1, Mcpt9, Hsd17b12, Dmbt1, Thbs3, Fasn, Adamtsl5, Aoc1, H1f1, Rspo2, Postn, Efemp2, Impg2, Mgst2, Cfhr2, Ogdhl, Suv39h2,
Slit2, Sult2a1, Aoc1l1, Grem2, Sult2a5, Gstm4, Sult1a1, Rspo3, Scp2, Liph, Ndnf, Selp, Ang5, Col5a1, Gstp3, Gsta1, Lrpap1, Pitpna, Thbs4, Nell2, Lamc2, Gstm5, Cfh, Ccn2, Col13a1,
Adamts1, N6amt1, F2, Aplp2, Nrtn, Gstm2, Ccn1, Alk, Gstm7, Ltf, Ilvbl, Sult2a6, Kmt5c, Pf4, Fgf1, Tpmt, Ccl2, Lancl1, Dbil5, Ccn5, Hacl1, Pank3, Ecm2, Sult1c1, Lipi,
Setd6, Sult2a7, Ptprs, Ang6, Agrn, Apoa5, Ccn4, Gstp2, App, Acaca, Lipc, Mmachc, Ang2, Smoc1, Fgf12, Zfp207, Hmgb1, Acbd6, Furin, Sult2a2, Slit1, Ctsg, Cfhr4, Aoc1l3, Ptges2,
Rtn4r, Defb15, Tpk1, Fgfbp3, Cxcl10, Gsta3, Zcchc4, Adgrg1, Slit3, Ptn, Acbd5, Gstm1, Nav2, Apob, Gpnmb, Sult2a3, Igfals, Nell1, Tfb1m, Ptges, Ang4, Spout1, Dhtkd1, Mettl3, Tktl1,
Elane, Acat1, Sult2a4, Mettl5, Hbegf, Pdcd5, Reg4, Itgam, Fbn1, Bmp7, Mstn, Abi3bp, Gstp1, Gss, Eci3, Fgf14, Hmgcl, Aplp1, Colq, Pla2g2d, Impg1, Tpsb2, Hrg, Eva1c, Apoe,
Ftsj1, Chrd, Aoc1l2, Ltc4s, Soat1, Acadvl, Gstm6, Bmp4, Pank1, Bsph2, Pcx, Naa80, Bsph1, Cep104, Col23a1, Gsr, Gcdh, Ccn6, Fbln7, Ccdc80, Smoc2, Ccn3, Fgfr1, Crispld2, Twsg1,
Acacb, Ccl5, Rspo1, P2rx1, Ptprc, Acot7, Adamts15, Dld, Fgf7, Pnpla3, Cd34, Glra1, Lpl, Mmp7, Pcolce2, Prmt1, Ogdh, Ambp, Col11a1, Sult2a8, Hnf4a, Hmgcr, Adgre5, Comp, Mpo,
Hdgf, Chst15, Acbd3, Tsr3, Fgfrl1, Pcsk6, Vtn, Mocs1, Cxcl13, 2300002M23Rik, Mgst1, Fabp1, Prss34, Tnfrsf11b, Tmem120a

Set: GOMF_SULFUR_COMPOUND_BINDING
sulfur compound binding
Exact source: GO:1901681
